Organism: Rattus norvegicus
Source: Alliance of Genome Resources disease annotations
Evidence codes: IEA electronic annotation

Associated genes (1):
- Cacna1f (calcium voltage-gated channel subunit alpha1 F): implicated via orthology, IEA based on CACNA1F (Hsa)

Disease: X-linked cone-rod dystrophy 3
A cone-rod dystrophy that has material basis in mutation in the CACNA1F gene on chromosome Xp11.
Identifier: DOID:0111007
Synonyms: CORDX3
Parent terms: is a cone-rod dystrophy; is a X-linked recessive disease
